# Alveolar echinococcosis

Organism: Homo sapiens
Source: Enrichr library Rare Diseases AutoRIF ARCHS4 Predictions
Set type: genes associated with a disease
Resource: https://amp.pharm.mssm.edu/geneshot/

Genes (200):
ABCD1 ACOD1 ACSL1 ADORA2A ADPRH AMPD3 APOL3 ARHGAP31 ARID5A ATF5 BATF BCL2A1 BCL3 C1QA C1QC C3AR1 CASP5 CCL3 CCL3L3 CCR1 CCR5 CCRL2 CD14 CD163 CD274
CD4 CD40 CD48 CD53 CD68 CD80 CD86 CEBPB CH507-9B2.1 CHMP4B CMPK2 CREG1 CSF1R CTSB CTSH CTSZ CXCL3 CYTH1 DHX58 DOT1L DRAM1 DUSP2 DUSP5 EHD1 ELF4
ELL EMILIN2 EPOP EPSTI1 FCER1G FCGRT FLVCR2 FMNL3 FOLR2 FTL FURIN GBP1 GBP2 GM2A GPR132 GPR84 GRAMD1A GRN HCK HCLS1 HELZ2 HLA-A HLA-DRB1 ICAM1 IER3
IFI30 IFI35 IFIH1 IFIT3 IFNGR2 IL10 IL10RA IL15RA IL1B IL1RN IL27 IRAK2 IRF1 IRF5 IRF7 ISG20 ITGAX LACTB LAP3 LAPTM5 LCP1 LCP2 LGALS9 LILRB1 LILRB2
LILRB4 LILRB5 LITAF LYN MAN2B1 MAPKAPK2 METRNL MGAT1 MMP19 MMP9 MOB3C MSC MX1 MX2 MYO1G MYO9B NCF2 NCKAP1L NEURL3 NFKB1 NFKB2 NFKBIE NINJ1 NIPAL4 NOD2
NPL OAS1 OAS2 OASL OGFR OSCAR PARP10 PARP12 PFKFB3 PIK3AP1 PIK3R5 PILRA PIM3 PLAUR PLEK PLEKHO1 PLEKHO2 PML PPP1R18 PRKCD PSAP PTPN1 RAB20 RAB35 RAB7B
RAPGEF1 RASSF5 RELB RHOG RNF19B RPS6KA1 RUNX3 SAMSN1 SBNO2 SIGLEC1 SIGLEC9 SIRPA SLAMF1 SLAMF7 SLC15A3 SLC2A6 SLC43A2 SLC43A3 SOCS1 SOCS3 SOD2 SPHK1 SQOR SRC STAT5A
STX11 TAP1 TCIRG1 TICAM1 TMEM127 TNF TNFAIP2 TNFAIP8 TNFRSF14 TNFRSF1B TNFSF9 TNIP1 TOM1 TRAF1 TRIM25 TRIP10 TSPAN33 TYMP TYROBP UNC93B1 VASP VAV1 VSIG4 ZC3H12A ZNFX1
